Bidensovirus bombymori: curated Gene Ontology annotations
Source: UniProt-GOA
Evidence codes: IDA direct assay

ATP hydrolysis activity (molecular function, GO:0016887)
- B2ZA87 (SF3 helicase domain-containing protein): enables, IDA PMID:19816762

DNA helicase activity (molecular function, GO:0003678)
- B2ZA87: enables, IDA PMID:19816762
